# gallbladder cancer

Organism: Homo sapiens
Source: Harmonizome dataset DISEASES Text-mining Gene-Disease Association Evidence Scores
Set type: disease
Association: gene-disease associations from automated text-mining of biomedical literature
Measurement: association by text-mining

A biliary tract cancer that is located_in the gallbladder. (Human Disease Ontology, DOID_3121)

Genes (276):
ZNF135, PDPN, TP53, NRAS, KRAS, HRAS, LAPTM4B, BTC, PCNA, MUC1, NMT1, CLEC3A, CLEC2B, CLEC10A, ERBB2, CDKN2A, MUC2, MUC4, SCAMP1, FHIT, NEK7, H1-3, NLK, TMEM11, INF2,
PSCA, CDH1, CYP1A1, NIPSNAP2, EBAG9, S100A9, AFP, ABCB4, MLH1, KRT7, LZIC, PTGS2, CCKAR, EGFR, C19orf48P, SMUG1, SERPINB5, ROBO1, MUC5B, PDIA2, ALPG, ALPP, ALPL, MMP2, BAX,
ABCG8, LRPAP1, APP, CD44, CHD5, MTDH, CCND1, PLCE1, HDGF, EPHA7, OGG1, VEGFC, AKT1, ARHGEF11, ANXA3, TIMP2, NEK8, CCT2, WDR1, CHGA, FCGBP, KRT20, CD82, RASSF1, S100A10,
BIRC5, STOML2, TGFBR2, MUC6, CHFR, SST, PCBP1, PATJ, HHAT, CCK, ACVR1C, PSME3, FBXO8, MPIG6B, GSTM1, EZH2, MSH2, FOXL1, DPYD, TFPI2, ANXA5, CTSZ, MMP9, MKI67, ENO2,
PLK1, SRR, SSTR1, HPSE, CASP3, MTOR, PRKACB, CTNNB1, FGFBP1, SYP, GDI2, SDC1, FFAR2, ERP29, WARS1, ABCG2, PPY, TMPRSS13, MSI1, TSC2, REG4, CD34, TRO, CKS2, PITX1,
NR1H2, FOXM1, PEBP1, PLAGL2, APOB, EPCAM, SCN10A, PROM1, ALDH1A3, HTATIP2, LIN9, ALB, CDH13, GGT2P, ANKRD11, GLI1, FSCN3, SRC, ASMT, CCN5, VEGFA, MGAT5, GIPC1, ESPN, BCL10,
ELAVL1, CYP7A1, TMPRSS4, CD24, SEMA3B, ANTXR1, PAK4, FSCN2, ADGRE5, GPR17, NECTIN2, CDKN1B, ZFX, TIMP3, TSC1, TERT, ESR2, CDX2, DDX53, CLIC1, TYMP, UHRF1, MET, FLNA, ODC1,
ASXL1, NKX2-1, DLC1, CCNB2, AANAT, APEX1, MMP14, TYMS, MACC1, CDKN1A, UBE2C, ERCC1, DYNC1H1, GGT1, ZMYND10, RAB1A, DAPK1, CUTA, GBA1, ST3GAL4, RRM1, SMAD4, SSTR4, CD1C, PLAU,
PGR, CGB7, HSPA8, CGB5, ZEB1, GDF9, MCAM, ADAM17, LMAN1, PMEL, MALT1, FGF4, PEG10, BIRC3, TSG101, C2, MITF, CDC6, BBC3, ABCC3, MLANA, DROSHA, MYOG, CTSD, CD33,
MYOD1, CD86, EZR, CYP27A1, AMY2A, CDH3, BMPR1A, KRT8, MCM2, S1PR1, S100P, ARG1, TYK2, PNLIP, MCM7, EPHA2, WAPL, LYZ, SLC2A1, NDRG2, METAP2, PDIA3, SKP2, RUNX3, CGB3,
CGB8, DICER1, ANXA1, DNMT3B, CHPF, ANXA2, HGF, XPC, CD9, TNFRSF6B, VHL, SOX4, GGH, TAP1, BSG, MAGEC1, HDAC1, GLUD1, CALR, SELE, NFE2L2, LRBA, BTNL2, DLL4, ARHGDIA,
HNRNPK
